Organism: Xenopus tropicalis
Source: Alliance of Genome Resources disease annotations
Evidence codes: IEA electronic annotation

Associated genes (1):
- musk (muscle associated receptor tyrosine kinase): implicated via orthology, IEA based on MUSK (Hsa), Musk (Mmu)

Disease: congenital myasthenic syndrome 9
A congenital myasthenic syndrome characterized by autosomal recessive inheritance of defects in postsynaptic neuromuscular junctions, reduced miniature endplate potential amplitude, proximal muscle weakness and episodic respiratory insufficiency that has material basis in homozygous or compound heterozygous mutation in the MUSK gene on chromosome 9q31.
Identifier: DOID:0110670
Synonyms: CMS9; congenital myasthenic syndrome 9, associated with acetylcholine receptor deficiency
Parent terms: is a autosomal recessive disease; is a congenital myasthenic syndrome
